# Drinks ground coffee 1508 3

Organism: Homo sapiens
Source: Enrichr library UK Biobank GWAS v1
Set type: genes mapped to variants associated with a trait
Resource: https://www.ukbiobank.ac.uk/tag/gwas/

Genes (30):
- AHR (aryl hydrocarbon receptor)
- ARHGAP19-SLIT1 (ARHGAP19-SLIT1 readthrough (NMD candidate))
- ATXN2L (ataxin 2 like)
- BTN3A2 (butyrophilin subfamily 3 member A2)
- BTNL2 (butyrophilin like 2)
- CDH13 (cadherin 13)
- CNTNAP5 (contactin associated protein family member 5)
- CYP1A1 (cytochrome P450 family 1 subfamily A member 1)
- DARS1 (aspartyl-tRNA synthetase 1)
- FAAH (fatty acid amide hydrolase)
- FANCL (FA complementation group L)
- GRIN2A (glutamate ionotropic receptor NMDA type subunit 2A)
- HHIPL2 (HHIP like 2)
- HS3ST5 (heparan sulfate-glucosamine 3-sulfotransferase 5)
- LONRF2 (LON peptidase N-terminal domain and ring finger 2)
- LRFN4 (leucine rich repeat and fibronectin type III domain containing 4)
- LRRTM4 (leucine rich repeat transmembrane neuronal 4)
- MMS22L (MMS22 like, DNA repair protein)
- MST1R (macrophage stimulating 1 receptor)
- NEGR1 (neuronal growth regulator 1)
- NRBF2 (nuclear receptor binding factor 2)
- PID1 (phosphotyrosine interaction domain containing 1)
- PRKD1 (protein kinase D1)
- PRRC2A (proline rich coiled-coil 2A)
- RBM6 (RNA binding motif protein 6)
- REEP3 (receptor accessory protein 3)
- RIOK3 (RIO kinase 3)
- RPRD2 (regulation of nuclear pre-mRNA domain containing 2)
- SBK1 (SH3 domain binding kinase 1)
- USP4 (ubiquitin specific peptidase 4)
